Organism: Homo sapiens
Source: MSigDB 2026.2.Hs, GO biological process

Members (24):
- ADPRS (ADP-ribosylserine hydrolase)
- ARHGEF2 (Rho/Rac guanine nucleotide exchange factor 2)
- BIRC2 (baculoviral IAP repeat containing 2)
- BIRC3 (baculoviral IAP repeat containing 3)
- BOK (BCL2 family apoptosis regulator BOK)
- CASP2 (caspase 2)
- CASP8 (caspase 8)
- CAV1 (caveolin 1)
- FZD9 (frizzled class receptor 9)
- MAP3K7 (mitogen-activated protein kinase kinase kinase 7)
- MIR101-1 (microRNA 101-1)
- MIR214 (microRNA 214)
- MIR22 (microRNA 22)
- MIR221 (microRNA 221)
- MIR223 (microRNA 223)
- MIR485 (microRNA 485)
- MUTYH (mutY DNA glycosylase)
- NOL3 (nucleolar protein 3)
- NUPR1 (nuclear protein 1, transcriptional regulator)
- PELI1 (pellino E3 ubiquitin protein ligase 1)
- RIPK1 (receptor interacting serine/threonine kinase 1)
- SLC25A4 (solute carrier family 25 member 4)
- TMEM215 (transmembrane protein 215)
- YBX3 (Y-box binding protein 3)

Gene set: GOBP_NEGATIVE_REGULATION_OF_PROGRAMMED_NECROTIC_CELL_DEATH
negative regulation of programmed necrotic cell death
Exact source: GO:0062099
